GO term: response to redox state
Species: Macaca mulatta
Database: Gene Ontology annotations
Description: Any process that results in a change in state or activity of a cell or an organism (in terms of movement, secretion, enzyme production, gene expression, etc.) as a result of a stimulus indicating redox state. Redox state refers to the balance of oxidized versus reduced forms of electron donors and acceptors in an organelle, cell or organ; plastoquinone, glutathione (GSH/GSSG), and nicotinamide nucleotides (NAD+/NADH and NADP+/NADPH) are among the most important.
Identifier: GO:0051775
Synonyms: redox signal response
Parent terms: is a response to stimulus
Aspect: biological process
Evidence codes: IEA electronic annotation

Genes annotated directly: involved in, IEA (6):
- BMAL1 (basic helix-loop-helix ARNT like 1)
- RYR2 (ryanodine receptor 2)
- FKBP1B (FKBP prolyl isomerase 1B)
- CLOCK (clock circadian regulator)
- ADH5 (alcohol dehydrogenase 5 (class III), chi polypeptide)
- NPAS2 (neuronal PAS domain protein 2)
